Organism: Xenopus laevis
Source: Gene Ontology annotations
Aspect: biological process
Evidence codes: IEA electronic annotation; IMP mutant phenotype; ISS sequence or structural similarity; TAS traceable author statement

Genes annotated directly (14):
- bighead.L (wnt agonist XB5848002 L homeolog): acts upstream of or within, IMP PMID:33426508 | involved in, IMP PMID:33426508; IMP PMID:30209221
- clk1.L (CDC like kinase 1 L homeolog): acts upstream of or within positive effect, IMP PMID:33230114
- dkk1.S (dickkopf WNT signaling pathway inhibitor 1 S homeolog): acts upstream of or within, TAS PMID:11357136
- fgf13.L (fibroblast growth factor 13 L homeolog): acts upstream of or within, IMP PMID:17584734
- flrt3.S (fibronectin leucine rich transmembrane protein 3 S homeolog): acts upstream of or within, ISS
- lhx1.L (LIM homeobox 1 L homeolog): acts upstream of or within, ISS
- mak.L (male germ cell associated kinase L homeolog): acts upstream of or within, IMP PMID:16790480
- p2ry4.L (pyrimidinergic receptor P2Y, G-protein coupled, 4 L homeolog): acts upstream of or within, IMP PMID:30069871
- pou5f3.2.L (POU class 5 homeobox 3, gene 2 L homeolog): acts upstream of or within, IMP PMID:16860542
- pou5f3.3.L (POU class 5 homeobox 3, gene 3 L homeolog): acts upstream of or within, IMP PMID:16860542
- pwwp2a.S (PWWP domain containing 2A S homeolog): acts upstream of or within, IMP PMID:28645917; IEA
- pwwp2b.L (PWWP domain containing 2B L homeolog): acts upstream of or within, IEA
- pwwp2b.S (PWWP domain containing 2B S homeolog): acts upstream of or within, IEA
- vax2.L (ventral anterior homeobox 2 L homeolog): acts upstream of or within, IMP PMID:21856776

Further genes annotated to more specific terms (73):
- agtpbp1.L (ATP/GTP binding carboxypeptidase 1 L homeolog)
- ankrd11.L (ankyrin repeat domain 11 L homeolog)
- ankrd11.S (ankyrin repeat domain 11 S homeolog)
- bag6.L (BAG cochaperone 6 L homeolog)
- bag6.S (BAG cochaperone 6 S homeolog)
- c-answer.L (cold-blooded animal-specific wound epithelium receptor-binding protein L homeolog)
- cdr2.L (cerebellar degeneration related protein 2 L homeolog)
- clp1.L (cleavage factor polyribonucleotide kinase subunit 1 L homeolog)
- ctnna2.L (catenin alpha 2 L homeolog)
- edil3.L (EGF like repeats and discoidin domains 3 L homeolog)
- fbxo45.L (F-box protein 45 L homeolog)
- fgf2.L (fibroblast growth factor 2 L homeolog)
- fgf9.S (fibroblast growth factor 9 S homeolog)
- foxa4.L (forkhead box A4 L homeolog)
- foxb1.S (forkhead box B1 S homeolog)
- foxd1.L (forkhead box D1 L homeolog)
- foxp2.L (forkhead box P2 L homeolog)
- fzd4.S (frizzled class receptor 4 S homeolog)
- git1.L (G protein-coupled receptor kinase interacting ArfGAP 1 L homeolog)
- git1.S (G protein-coupled receptor kinase interacting ArfGAP 1 S homeolog)
- git2.L (G protein-coupled receptor kinase interacting ArfGAP 2 L homeolog)
- hes7.L (hairy and enhancer of split 7, gene 1 L homeolog)
- hesx1.L (HESX homeobox 1 L homeolog)
- hesx1.S (HESX homeobox 1 S homeolog)
- hoxd1.S (homeobox D1 S homeolog)
- hspg2.L (heparan sulfate proteoglycan 2 L homeolog)
- ier3ip1.L (immediate early response 3 interacting protein 1 L homeolog)
- igf2.L (insulin like growth factor 2 L homeolog)
- igf2.S (insulin like growth factor 2 S homeolog)
- irx1.L (iroquois homeobox 1 L homeolog)
- irx1.S (iroquois homeobox 1 S homeolog)
- irx2.L (iroquois homeobox 2 L homeolog)
- irx2.S (iroquois homeobox 2 S homeolog)
- irx3.L (iroquois homeobox 3 L homeolog)
- irx3.S (iroquois homeobox 3 S homeolog)
- irx4.L (iroquois homeobox 4 L homeolog)
- irx4.S (iroquois homeobox 4 S homeolog)
- irx5.L (iroquois homeobox 5 L homeolog)
- irx5.S (iroquois homeobox 5 S homeolog)
- lif.L (LIF, interleukin 6 family cytokine L homeolog)
- lrp6.L (LDL receptor related protein 6 L homeolog)
- meis3.L (Meis homeobox 3 L homeolog)
- meis3.S (Meis homeobox 3 S homeolog)
- mettl14.L (methyltransferase 14, N6-adenosine-methyltransferase non-catalytic subunit L homeolog)
- mkx.L (mohawk homeobox L homeolog)
- mkx.S (mohawk homeobox S homeolog)
- ncbp2.L (nuclear cap binding protein subunit 2 L homeolog)
- ndnf.L (neuron-derived neurotrophic factor L homeolog)
- nr6a1.S (nuclear receptor subfamily 6 group A member 1 S homeolog)
- pak2.L (p21 protein (Cdc42/Rac)-activated kinase 2 L homeolog)
- pals1.L (protein associated with LIN7 1, MAGUK p55 family member L homeolog)
- plxna3.L (plexin A3 L homeolog)
- plxna4.L (plexin A4 L homeolog)
- plxna4.S (plexin A4 S homeolog)
- polr3e.L (polymerase (RNA) III (DNA directed) polypeptide E (80kD) L homeolog)
- pou3f1.L (POU class 3 homeobox 1 L homeolog)
- pou3f2.L (POU class 3 homeobox 2 L homeolog)
- pou3f2.S (POU class 3 homeobox 2 S homeolog)
- pou3f3.S (POU class 3 homeobox 3 S homeolog)
- pou3f4.L (POU class 3 homeobox 4 L homeolog)
- ptf1a.L (pancreas associated transcription factor 1a L homeolog)
- sall1.L (spalt-like transcription factor 1 L homeolog)
- sall1.S (spalt-like transcription factor 1 S homeolog)
- sall3.L (spalt-like transcription factor 3 L homeolog)
- sall3.S (spalt-like transcription factor 3 S homeolog)
- sall4.L (spalt-like transcription factor 4 L homeolog)
- sall4.S (spalt-like transcription factor 4 S homeolog)
- sez6l.S (seizure related 6 homolog-like S homeolog)
- sez6l2.L (seizure related 6 homolog like 2 L homeolog)
- sez6l2.S (seizure related 6 homolog like 2 S homeolog)
- tmx2.S (thioredoxin related transmembrane protein 2 S homeolog)
- tshz1.L (teashirt zinc finger homeobox 1 L homeolog)
- wnt1.L (Wnt family member 1 L homeolog)

GO term: head development
The biological process whose specific outcome is the progression of a head from an initial condition to its mature state. The head is the anterior-most division of the body.
Identifier: GO:0060322
Parent terms: is a animal gross anatomical part developmental process
Child terms with annotated genes: brain development (70); head morphogenesis (5); face development (4); anterior head development (1)
